GO term: thymidylate synthase (FAD) activity
Species: Dictyostelium discoideum
Database: Gene Ontology annotations
Description: Catalysis of the reaction: 5,10-methylenetetrahydrofolate + dUMP + NADPH + H+ = dTMP + tetrahydrofolate + NADP+.
Identifier: GO:0050797
Synonyms: Thy1 activity; ThyX activity
Parent terms: is a 5,10-methylenetetrahydrofolate-dependent methyltransferase activity
Aspect: molecular function
Evidence codes: IBA biological aspect of ancestor; IEA electronic annotation; IGI genetic interaction; ISS sequence or structural similarity

Genes annotated directly (1):
- thyA (thymidylate synthase): enables, IGI PMID:2813371; IEA; ISS; IBA
